Phenotype: Subcutaneous spheroids
Species: Homo sapiens
Database: Human Phenotype Ontology gene annotations
Description: Small, hard cyst-like nodules, freely moveable in the subcutis over the bony prominences of the legs and arms, which have an outer calcified layer with a translucent core on x-ray.
Identifier: HP:0025014
Parent terms: is a Subcutaneous nodule

Genes with this phenotype in their diseases (3):
- COL1A1 (collagen type I alpha 1 chain): Classical Ehlers-Danlos syndrome (ORPHA:287, occasional)
- COL5A1 (collagen type V alpha 1 chain): Classical Ehlers-Danlos syndrome (ORPHA:287, occasional); Ehlers-Danlos syndrome, classic type, 1 (OMIM:130000)
- COL5A2 (collagen type V alpha 2 chain): Classical Ehlers-Danlos syndrome (ORPHA:287, occasional); Ehlers-Danlos syndrome, classic type, 2 (OMIM:130010, 12/14)
